Organism: Mus musculus
Source: PANTHER Pathway, Enrichment Map gene sets
Note: members projected from human orthologs

Genes (84):
Prkcz, Chrm3, Drd4, Rasgrp1, Gng8, Gng3, Sstr5, Oprd1, Plcb1, Sstr3, Chrm1, Gnb2, Gng7, Rap1b, Arhgef1, Bdkrb1, Rasgrp3, Adora2b, Prkce, Drd1, Gnaq, Clta, Cltb, Plcb2, Chrm4,
Chrm5, Gng10, Prkca, Itpr2, Bdkrb2, Adora3, Grm8, Rasgrp2, Gng12, Itpr3, Gnb1, Chrm2, Gng4, Rap1gap, Prkch, Oprk1, Garnl3, Prkcq, Prkcg, Grm2, Gngt2, Grm7, Sstr1, Grm5, Rasgrp4,
Rap1a, Prkcd, Grm4, Cacna1b, Grm3, Prkci, Gnao1, Sstr4, Sstr2, Gpr45, Cacna1a, Cltc, Oprl1, Cacna1e, Gng2, Gnb4, Gna11, Grm1, Drd5, Gnb3, Adora2a, Rhoa, Prkcb, Gnrhr, Oprm1,
Itpr1, Dnajc27, Gna14, Plcb4, Drd2, Adora1, Gng13, Gngt1, Plcb3

Pathway: Heterotrimeric G-protein signaling pathway-Gq alpha and Go alpha mediated pathway
Identifier: P00027
